piP-body
Mus musculus, Gene Ontology annotations

A P granule that contains the PIWIL4-TDRD9 module, a set of proteins that act in the secondary piRNA pathway.

Identifier: GO:0071547
Parent terms: is a P granule
Aspect: cellular component
Evidence codes: IBA biological aspect of ancestor; IDA direct assay

Genes annotated directly (6):
- Gtsf1 (gametocyte specific factor 1): is active in, IDA PMID:29437694
- Piwil4 (piwi-like RNA-mediated gene silencing 4): located in, IDA PMID:20011505; IDA PMID:20059948
- Ddx4 (DEAD box helicase 4): located in, IDA PMID:20011505
- Mael (maelstrom spermatogenic transposon silencer): is active in, IBA | located in, IDA PMID:20011505
- Tdrd9 (tudor domain containing 9): located in, IDA PMID:20011505; IDA PMID:20059948
- Tdrkh (tudor and KH domain containing protein): located in, IDA PMID:23714778
